Disease: eating disorder
Species: Homo sapiens
Database: Rat Genome Database disease ontology annotations
Description: A disease of mental health that is characterized by abnormal eating habits that may involve either insufficient or excessive food intake to the detriment of an individual's physical and emotional health.
Identifier: DOID:8670
Synonyms: appetite disorder; appetite disorders; Eating Disorders; Feeding and Eating Disorders; feeding disorder; feeding disorders
Parent terms: is a disease of mental health
Child terms with annotated genes: neuronal ceroid lipofuscinosis 15 (1); pica disease (10); bulimia nervosa (1); anorexia nervosa (4); Neurodevelopmental Disorder with Epilepsy, Cataracts, Feeding Difficulties, and Delayed Brain Myelination (1); Binge-Eating Disorder (5)
Evidence codes: EXP inferred from experiment; IAGP association of genotype and phenotype; ISS sequence or structural similarity

Genes annotated directly (2):
- HDAC4 (histone deacetylase 4): IAGP PMID:24216484; ISS from MouseDO
- UTS2 (urotensin 2): EXP from CTD PMID:16160878

Further genes annotated to more specific terms (22):
MBD5 DEAF1 IGFALS NR3C1 KMT2A NACC1 HIVEP2 TAF1 CNR1 NEXMIF MC4R COMT DRD2 ROCK1 ARID1A H3-3B CLCN6 DRD4 AKAP6 WDR26 HTR4 DRD1
